embryonic hemopoiesis (GO:0035162)
Danio rerio, FishEnrichr library GO Biological Process GeneRIF Predicted zscore

Set type: genes predicted for the term from their co-expression with genes already linked to it

Genes (66):
- adgra2 (adhesion G protein-coupled receptor A2)
- apln (apelin)
- boc (BOC cell adhesion associated, oncogene regulated)
- cdon (cell adhesion associated, oncogene regulated)
- col12a1a (collagen, type XII, alpha 1a)
- col1a1b (collagen, type I, alpha 1b)
- col2a1b (collagen, type II, alpha 1b)
- dlx1a (distal-less homeobox 1a)
- dlx2a (distal-less homeobox 2a)
- dlx5a (distal-less homeobox 5a)
- dusp6 (dual specificity phosphatase 6)
- ednraa (endothelin receptor type Aa)
- enpp2 (ectonucleotide pyrophosphatase/phosphodiesterase 2)
- fam53b (family with sequence similarity 53 member B)
- fgf3 (fibroblast growth factor 3)
- fgfr2 (fibroblast growth factor receptor 2)
- flna (filamin A, alpha (actin binding protein 280))
- foxc1a (forkhead box C1a)
- foxc1b (forkhead box C1b)
- foxo4 (forkhead box O4)
- gata1a (GATA binding protein 1a)
- gata5 (GATA binding protein 5)
- gfi1b (growth factor independent 1B transcriptional repressor)
- hapln1a (hyaluronan and proteoglycan link protein 1a)
- hes1 (hes family bHLH transcription factor 1)
- hey1 (hes related family bHLH transcription factor with YRPW motif 1)
- inppl1a (inositol polyphosphate phosphatase like 1a)
- itga8 (integrin subunit alpha 8)
- itgb1a (integrin subunit beta 1a)
- jag1b (jagged canonical Notch ligand 1b)
- kdm2aa (lysine demethylase 2A a)
- kdm6bb (lysine demethylase 6B b)
- klf2a (KLF transcription factor 2a)
- klf6a (KLF transcription factor 6a)
- lrp5 (low density lipoprotein receptor-related protein 5)
- lum (lumican)
- lzts2a (leucine zipper, putative tumor suppressor 2a)
- macf1a (microtubule actin crosslinking factor 1a)
- med12 (mediator complex subunit 12)
- meis1b (Meis homeobox 1 b)
- mical2b (microtubule associated monooxygenase, calponin and LIM domain containing 2b)
- mmp14a (matrix metallopeptidase 14a (membrane-inserted))
- mmp14b (matrix metallopeptidase 14b (membrane-inserted))
- msna (moesin a)
- myh11a (myosin, heavy chain 11a, smooth muscle)
- net1 (neuroepithelial cell transforming 1)
- nkx2-5 (NK2 homeobox 5)
- nog2 (noggin 2)
- nr2f1a (nuclear receptor subfamily 2, group F, member 1a)
- nr2f2 (nuclear receptor subfamily 2, group F, member 2)
- osr1 (odd-skipped related transcription factor 1)
- p4ha2 (procollagen-proline, 2-oxoglutarate 4-dioxygenase (proline 4-hydroxylase), alpha polypeptide 2)
- pcdh18b (protocadherin 18b)
- pdgfra (platelet-derived growth factor receptor, alpha polypeptide)
- sfrp2 (secreted frizzled-related protein 2)
- slit3 (slit homolog 3 (Drosophila))
- sox5 (SRY-box transcription factor 5)
- sox9a (SRY-box transcription factor 9a)
- spns2 (SPNS lysolipid transporter 2, sphingosine-1-phosphate)
- srgap2 (SLIT-ROBO Rho GTPase activating protein 2)
- tgfb3 (transforming growth factor, beta 3)
- tpm4a (tropomyosin 4a)
- vclb (vinculin b)
- vgll4b (vestigial-like family member 4b)
- wnt5b (wingless-type MMTV integration site family, member 5b)
- yap1 (Yes1 associated transcriptional regulator)
